Organism: Homo sapiens
Source: Harmonizome dataset DISEASES Text-mining Gene-Disease Association Evidence Scores 2025
Set type: disease
Association: gene-disease associations from automated text-mining of biomedical literature
Measurement: association by text-mining

Genes (959):
SLC2A9 SLC22A12 XDH IL1B NLRP3 CASP1 SLC22A11 SLC17A1 ABCG2 IL18 IL6 CRP SLC17A3 TNF UMOD IL1A NLRC4 AIM2 SLC22A8 SLC22A6 GSDMD NEK7 NLRP1 SLC16A9 INS
TLR4 HPRT1 PDZK1 ALB SLC22A13 PYCARD CXCL8 IL1R1 REN ACE SLC22A9 GPT MEFV IL10 MYD88 HLA-B PTGS2 TLR2 IL17A CCL2 ALDH16A1 PANX1 CARMIL1 IFNG SLC17A4
PRPS1 MPO TGFB1 SLC5A2 NLRP6 IL1RN ABCC4 PRPS1L1 ALPK1 PNP NFKB1 CARD8 CTSB NLRP12 INHBC TXNIP SLC22A7 CYP3A4 CD4 IL33 CASP5 IL37 ELANE PADI4 PRTN3
AKT1 CXCL1 IL4 P2RX7 APOB IL1RAP NAIP HNF1B ZNF518B AGT PPARG GAPDH BCAS3 NFKBIA AMPD3 ACTB AMPD2 TNFSF11 ATP4A ATP12A A1CF LEP GDA POMC CSF2
PTH NOD2 HMGB1 CNIH2 ICAM1 KHK PXDNL MMP3 PXDN GSDMA CD8A CYP2C9 IL2 JUN NLRP7 CASP3 CTSG SYK ADA MMP9 MTOR PIK3CG ITGAM ADIPOQ HMOX1
AMPD1 PIK3CB PIK3CD SHLD2 SLC40A1 CKM PIK3CA STAT3 IFNB1 VCAM1 CKMT2 TRAF6 APOE CKMT1B CKB FFAR2 SLC2A5 SI HMGCR SELE CASP8 CUX2 IL13 NLRP2 MGAM
TMEM171 TRPV1 CCL3 GPT2 TLR3 GCG IRAK1 IFNA1 DPP4 SIRT1 PRPS2 TRPA1 UBE2Q2 TNFRSF1A TXN PTGS1 IL38 NOD1 ALDH2 NFE2L2 CNIH4 WDR1 CXCL10 TLR9 CSF3
CST3 ACE2 GCKR MAPK3 MLKL CYBB TRIM46 ABCB1 GPX8 GPX3 GPX7 IAPP IFI16 GPX5 PPIG GPX6 MMP13 JAK2 NIPAL1 TLR7 IRAK4 GPX2 HNF4G ZNF724 F3
KNG1 APRT SLC5A8 APOA1 PRG4 BCL2 CAMP CSF1 MARCHF7 HIF1A SLC5A12 CCL5 CD68 CTSS CYCS ACAN SEC61A1 PCSK9 IL22 B3GNT4 RIPK1 SLCO1B1 R3HDM2 MAF RIPK3
IL18BP STAT1 FCGR3B EPO CXCR2 NOS3 PRPSAP1 GLP1R MUC1 PPARA AGER KCNK6 EDN1 LDLR MAPK8 DNAH8 AOX1 PTPRC FN1 FCGR3A ACLY IKBKB SCARB1 ANXA1 NPPB
CXCL2 TAC1 SRC MMP1 IL5 LTF RFX3 TNFRSF11B SLC2A12 CD86 RILPL1 CYP2C19 CLNK ADAMTS5 MSMB AMY2A MAVS IGF1 NLRP10 CLEC12A BGLAP TP53 KEAP1 CIITA CD36
SLC22A1 NCF1 SCARB2 NRBP1 CFTR TLR1 AMY2B HSPB3 MMP2 CLEC7A BAX B2M IL36RN INHBB PSTPIP1 CCR2 ABCA1 CCL4 CD80 DNAJB11 MOCOS PRKG2 NOX4 MLXIPL CYP1A2
AMY1B IL18R1 SLC2A1 P2RY14 ALOX5 PRKAG2 SLC2A4 ABCC2 SELP HCAR2 C3 MVK CASR CGAS IRF3 JAK1 PRKACG ANKH FOS PRKACA CYP2D6 ADAMTS3 LRP2 ACP5 TRPV2
PRKACB ARG1 GSDME P2RX4 SLC12A1 ADH1B TREM1 VWF LOX SERPINE1 FOXP3 ADAMTS4 P2RX2 F2 G6PD ANXA5 NOS2 C5AR1 CASP9 SERPINA1 CTNNB1 TLR5 H3C12 IFNA2 IFIH1
P2RY2 MC3R RREB1 ACOD1 NLRX1 LPL SPP1 APOC3 H3-5 H3C13 H3-4 PTGES SLC2A2 ABCG5 H3-3B BECN1 GCK LCN2 ADSL PIK3C3 SELL CHUK IL36R P2RY6 CD44
S100A9 IL1R2 FPR2 FFAR3 CNTN5 DUOX1 S100A12 SOCS3 ACHE TLR8 APP PGGT1B CD40 NGF CASP4 EIF2AK2 RETNLB SP9 BCHE IRS1 ABCC1 CCK EGF HLA-DRB1 BAZ1B
ESR1 IL6R P2RY12 G6PC3 MEPE PPARGC1A DUOX2 NR3C2 CTSK RUNX2 FBXL2 HSPA4 PNLIP H6PD AKR1B1 RETN TIMP1 FADD ALPL IL7 HAVCR1 SLC37A4 IL18RAP IL15 MRC1
BDNF PYDC1 HNF1A KCNA3 HSP90AA1 SNCA SLC22A4 SREBF1 ATXN2 PTPN22 PPAT ITGAX MB SLC28A2 ABCB11 RHOA MAOA SLCO1A2 IFNA17 MERTK CREB1 MRPS7 HP IL9 TRIM31
NLRP9 ABCG8 MYC SAA1 G6PC2 SLC9A3 SLC47A1 CD40LG URAD SLC35A2 RELA KCNJ11 INSR NQO1 MYH14 MAOB SFMBT1 SLC22A10 CDC42BPG ELN IFNA13 IL17REL ABCC8 AVP PPARGC1B
NR1H4 IFNA14 IFNA7 IFNA16 MAP1LC3B GHRL IFNA21 IFNA4 IFNA8 IFNA6 IFNA10 IFNA5 ATG5 NFATC1 EGFR CXCR4 CXCL9 GSDMC TMPRSS2 CXCL12 ABCC6 ANK1 UMPS DHX58 GSK3B
SAA2 ITGB2 FASLG SLC22A2 IL17F FXYD2 HSP90AB1 AHR SIGIRR NLRC5 BTK CALM3 ENTPD1 AGBL2 TLR6 COMP CETP SLC22A15 NFAT5 TNFAIP3 LY96 PLA2G2A VSTM1 PIK3C2A NLRP4
NAMPT HDAC9 CYP2B6 CTLA4 OLR1 CXCR1 P2RX1 ARIH2 SMAD3 NT5E ATG16L1 KCNQ1 FCGR2A GSR CD19 SLCO1B3 ABCG1 SLC13A3 MARK4 SLC7A9 TNFSF13B IRF1 CA4 HLA-A TET2
CARD18 CYP2E1 TJP1 CD28 ADRB3 BGN TTR CX3CR1 TRPV4 SERPINB1 CD163 FPR1 RAD51B OCLN TYR CYP2C8 SLC2A11 TAS2R43 PLA2G7 BRCC3 SOD1 PANX3 CALML4 CALML6 HAO1
GBP5 CALML3 BCKDHA PLG GPBAR1 CALML5 GSDMB TIRAP ACAD10 UGT1A4 NINJ1 PPM1K NR3C1 FGF2 EIF2AK3 CCL11 IL3 ATIC CCDC63 CX3CL1 SLC29A1 SLC20A1 SLC12A3 REL MC4R
GNLY IL23R BRD4 CD34 PANX2 UGT1A6 FFAR4 PDE4A FGF21 RIPK2 CTSC CXCL16 FOXO3 CYP3A5 FGF7 CYP1A1 SOD2 TRAF3 MIF STC1 HSPA5 CCR5 IL17RA SHBG MME
FGF23 FGF5 SLC22A5 CCN2 TBL1X LGALS3 NLRC3 BCL2L1 UCP2 FGF18 PYY UGT2B7 MAPK14 PJVK LTA SLC17A2 CD274 UBAP1 H4C5 TYK2 CARD9 FGF4 KL SOCS1 ARRB2
NRXN2 STUB1 PKHD1 DNASE1 INPP5D SLC5A1 SPG21 H2BC7 CYBA PTPN1 UGT1A10 FCGR2B ABRAXAS2 SLC27A2 FGF6 TAS2R16 SUOX TPMT LYN PPARD B3GALNT1 PTEN PTX3 CXCL5 SLC15A1
IL33R FGF3 PRKD1 SLCO2B1 IRF7 FGF20 NPHP1 PLAT H4C6 DHFR2 PECAM1 TMEM18 FGF22 FGF17 FGF9 FGF16 CCL7 LTA4H NOX1 PKM APOL1 UGT1A9 COL2A1 NPHS2 CEACAM8
TLR10 HFE JAK3 PNPLA3 FGF10 MAP3K7 PKN1 NPHS1 CSF1R SQSTM1 RPTOR SLC15A2 ANGPTL2 MYL2 GZMB PTK2B SLC34A1 ADK FGF8 ATG7 PELI2 SLC47A2 UGT1A7 PKD2 SLC26A6
ULK1 ALDH7A1 BMP2 DHFR ADRB2 TFPI FTO NCF2 HNF4A NR1I2 OGA TRAT1 GPKOW PKD1 CCL20 IGF1R PRSS16 SLC22A24 SREBF2 PYDC2 IMPDH2 SLCO6A1 ARG2 LDHD ANGPTL3
SIRT2 TNFRSF10A PF4 BPI AGTR1 CTSL TBK1 PRB1 AAK1 IL7R MC5R ENO1 LPA KCNH2 PLA2G1B EYA3 PARP1 TAS2R31 KIT NPY IL2RA PDILT FOXO1 ADAM17 ABCG4
UGT1A8 CTRB2 SMAD2 PTGER4 DKK1 LEPR UGT1A1 SP7 PADI2 PLA2G10 XPR1 CUBN NLRP2B PPP3R1 PRPSAP2 MAP2K1 TNNI3 FCGR1A IKBKG APOM SIRT3 AIF1 TIFA CTRL HLA-C
MAPK1 NR0B2 CCL8 PON1 TRPM2 CTRB1 HDAC6 SP6 KLK3 ENTPD8 PRKD3 NFE2 LRRC8A MMEL1 CXCR3 ADORA2A BBOX1 STAT6 COMT AMBP KDR MMP8 SLC29A2 COL1A1 CP
PRF1 SLC16A1 DPP8 PINK1 SLC2A6 CLEC4E ACRV1 PAH THY1 TAS2R10 IFNAR1 GZMA PRKD2 SST GANAB NT5C2 NPC1L1 CMPK2 NOS1 CRH TRPV5 LGALS9 CMA1 SLC2A7 SLC23A1
GDF15 SLC28A3 ERBB2 CCND1 PSTPIP2 KCNK7 MAP3K5 GUSB PLA2G4A DRD1 NCAM1 MBL2 ASPG NEK9 LAMP1 DPP9 SOX9 FFAR1 ENTPD3 MC2R ENPP1 NCF4 H2BC21 THBS3 XIAP
ERVW-1 SLC6A3 MFN2 HAMP AZU1 MTX1 YWHAH ITPR1 LIPC SLC2A14 MTHFR ACVR1B TSLP APAF1 HSPD1 GJA1 ZBP1 LRRC8E SOST MT1E CDH1 GART ABCC9 PRKCA C4A
PLCG2 ABCC5 TRIM65 VDAC1 ALDH18A1 DNM1L LTB4R FAM217A LRRC8B CEBPB CISH SLC2A8 PAX2 NLRP13 BDKRB1 CASP7 CALR ATP7A ERV3-1 ERVFRD-1 TSPO RELB H2BC4 UGT1A3 CD69
PDE5A ERN1 TFAM OR4F6 NEK6 AQP2 GRHPR LRRC8C TH TRPM8 SLC9A2 SLC26A3 KCNA5 MAPK13 DEFB131A SLC28A1 DUSP1 SLC3A1 DEFB1 AHSG CAPN1 OPRM1 FABP1 GDF5 ABCB4
BACE1 ABL1 KCNJ1 ABCC11 GRK2 LRRC8D DNMT3A B3GAT2 NR1D1

Set: Gout
Hereditary metabolic disorder characterized by recurrent acute arthritis, hyperuricemia and deposition of sodium urate in and around the joints, sometimes with formation of uric acid calculi. (Experimental Factor Ontology, EFO_0004274)
